PMC2656226__F6
Homo sapiens, Harmonizome dataset PFOCR Pathway Figure Associations 2023

Mitochondrial regulation of the apoptotic pathway is altered in disease and modulated by sirolimus treatment (Pathway Figure Optical Character Recognition, )

Study: PMC2656226
Link: https://pfocr.wikipathways.org/figures/PMC2656226__F6.html
Set type: pathway

Genes (20):
- HSPD1 (heat shock protein family D (Hsp60) member 1)
- BTG2 (BTG anti-proliferation factor 2)
- CAD (carbamoyl-phosphate synthetase 2, aspartate transcarbamylase, and dihydroorotase)
- DDX20 (DEAD-box helicase 20)
- BOK (BCL2 family apoptosis regulator BOK)
- BAD (BCL2 associated agonist of cell death)
- DAO (D-amino acid oxidase)
- HSPA9 (heat shock protein family A (Hsp70) member 9)
- BCL2L2 (BCL2 like 2)
- TNF (tumor necrosis factor)
- HTRA2 (HtrA serine peptidase 2)
- CFLAR (CASP8 and FADD like apoptosis regulator)
- NFKBIA (NFKB inhibitor alpha)
- DIABLO (diablo IAP-binding mitochondrial protein)
- BID (BH3 interacting domain death agonist)
- BTG1 (BTG anti-proliferation factor 1)
- PEA15 (proliferation and apoptosis adaptor protein 15)
- MEN1 (menin 1)
- FAS (Fas cell surface death receptor)
- FOXO3 (forkhead box O3)
